Organism: Homo sapiens
Source: miEAA, miRTarBase mature

microRNAs (1):
hsa-miR-510-5p

microRNA set: HTR3E
